Organism: Danio rerio
Source: FishEnrichr library GO Biological Process 2018
Set type: genes annotated to a Gene Ontology biological process

Genes (32):
- cenph (centromere protein H)
- kif11 (kinesin family member 11)
- kif4 (kinesin family member 4)
- bccip (BRCA2 and CDKN1A interacting protein)
- stil (STIL centriolar assembly protein)
- irag2 (inositol 1,4,5-triphosphate receptor associated 2)
- birc5a (baculoviral IAP repeat containing 5a)
- zgc:136908 (zgc:136908)
- vcp (valosin containing protein)
- clasp2 (cytoplasmic linker associated protein 2)
- znf207b (zinc finger protein 207, b)
- tubg1 (tubulin, gamma 1)
- tubgcp4 (tubulin gamma complex component 4)
- sass6 (SAS-6 centriolar assembly protein)
- birc2 (baculoviral IAP repeat containing 2)
- birc5b (baculoviral IAP repeat containing 5b)
- kifc1 (kinesin family member C1)
- tubgcp2 (tubulin gamma complex component 2)
- spast (spastin)
- xiap (X-linked inhibitor of apoptosis)
- arhgef10 (Rho guanine nucleotide exchange factor 10)
- ndc80 (NDC80 kinetochore complex component)
- si:ch1073-365p7
- nuf2 (UF2 component of NDC80 kinetochore complex)
- tubgcp5 (tubulin gamma complex component 5)
- tubgcp3 (tubulin gamma complex component 3)
- dctn2 (dynactin subunit 2)
- birc7 (baculoviral IAP repeat containing 7)
- spice1 (spindle and centriole associated protein 1)
- aurkb (aurora kinase B)
- znf207a (zinc finger protein 207, a)
- aurka (aurora kinase A)

Gene set: mitotic spindle organization (GO:0007052)
